# MP:0001512 trunk curl

Organism: Mus musculus
Source: Enrichr library MGI Mammalian Phenotype 2017
Set type: genes associated with a phenotype

Genes (22):
Dcbld2, Fbxo45, Nsd3, Ush1c, Elmod1, Chrng, Phyh, Memo1, Spns2, Pex2, Smurf1, Frrs1l, Mier1, Herc3, Dscam, Mysm1, Mta3, Cyba, Lmod2, Fdxacb1, Ndufs4, Myo7a
